Organism: Homo sapiens
Source: miEAA, NPInter precursor

microRNAs (4):
hsa-mir-320a, hsa-mir-98, hsa-mir-196a-2, hsa-mir-216b

microRNA set: EPN2
